Set: ventral midline development (GO:0007418)
Species: Drosophila melanogaster
Database: FlyEnrichr library GO Biological Process GeneRIF Predicted zscore
Set type: genes predicted for the term from their co-expression with genes already linked to it

Genes (93):
- 18w (18 wheeler)
- AGO1 (Argonaute-1)
- Antp (Antennapedia)
- bou (boudin)
- bowl (brother of odd with entrails limited)
- Btk (Bruton tyrosine kinase)
- CBP (sarcoplasmic calcium-binding protein)
- Cep135 (Centrosomal protein 135kDa)
- ci (cubitus interruptus)
- Cirl (Calcium-independent receptor for alpha-latrotoxin)
- crb (crumbs)
- CtBP (C-terminal Binding Protein)
- Dcp-1 (Death caspase-1)
- DCP2 (Decapping protein 2)
- Delta (delta)
- Dlish (Dachs ligand with SH3s)
- Dll (Distal-less)
- dlp (dally-like)
- Doc1 (Dorsocross1)
- Doc2 (Dorsocross2)
- dpp (decapentaplegic)
- drl (derailed)
- ds (dachsous)
- ec (echinus)
- ed (echinoid)
- emc (extra macrochaetae)
- en (engrailed)
- Eph (Eph receptor tyrosine kinase)
- esn (espinas)
- exd (extradenticle)
- Fas3 (Fasciclin 3)
- fj (four-jointed)
- fra (frazzled)
- ft (fat)
- fz (frizzled)
- fz2 (frizzled 2)
- Gli (Gliotactin)
- glo (glorund)
- grh (grainy head)
- grn (grain)
- gukh (GUK-holder)
- hbs (hibris)
- heph (hephaestus)
- hh (hedgehog)
- hid (head involution defective)
- hth (homothorax)
- ihog (interference hedgehog)
- Inx2 (Innexin 2)
- Inx3 (Innexin 3)
- jing (jing)
- l(2)gl (lethal (2) giant larvae)
- Lac (Lachesin)
- mav (maverick)
- MED24 (Mediator complex subunit 24)
- mirr (mirror)
- N (Notch)
- nkd (naked cuticle)
- nmo (nemo)
- noc (no ocelli)
- Nrg (Neuroglian)
- Nrx-IV (Neurexin IV)
- numb (numb)
- ogre (optic ganglion reduced)
- pk (prickle)
- PlexB (Plexin B)
- pon (partner of numb)
- Psi (P-element somatic inhibitor)
- ptc (patched)
- pzg (putzig)
- robo2 (roundabout 2)
- rump (rumpelstiltskin)
- S (Star)
- salm (spalt major)
- sas (stranded at second)
- sdk (sidekick)
- Ser (Serrate)
- shg (shotgun)
- sinu (sinuous)
- sn (singed)
- Spt6 (Spt6)
- Sxl (Sex lethal)
- TBPH (TAR DNA-binding protein-43 homolog)
- tkv (thickveins)
- tld (tolloid)
- Toll-7 (Toll-7)
- Tollo (tollo)
- Top2 (Topoisomerase 2)
- trn (tartan)
- uif (uninflatable)
- Utx (Utx histone demethylase)
- wde (windei)
- wg (wingless)
- Wnt5 (Wnt oncogene analog 5)
